Phenotype: increased cellular UDP-N-acetylglucosamine level
Species: Schizosaccharomyces pombe
Database: PomBase single-locus phenotype annotations
Description: A cell phenotype observed in the vegetative growth phase of the life cycle in which the amount of UDP-N-acetylglucosamine measured in a cell is higher than normal.
Identifier: FYPO:0006962
Synonyms: increased cellular UDP-N-acetyl-alpha-D-glucosamine level; increased cellular UDP-N-acetylglucosamine level during vegetative growth
Parent terms: is a increased level of substance in cell during vegetative growth

Genes whose perturbation gives this phenotype (1):
- cwh43 (glycosylceramide biosynthesis protein): cwh43-G753R (amino_acid_mutation, Not assayed or wild type, Other) PMID:30072439
